Gene set: PMC2872883__F2
Species: Homo sapiens
Database: Harmonizome dataset PFOCR Pathway Figure Associations 2023
Description: TIF scores for genes in the KEGG colorectal cancer pathway (Pathway Figure Optical Character Recognition, )
Study: PMC2872883
Link: https://pfocr.wikipathways.org/figures/PMC2872883__F2.html
Set type: pathway

Genes (33):
- TCF7L1 (transcription factor 7 like 1)
- TCF7L2 (transcription factor 7 like 2)
- FOS (Fos proto-oncogene, AP-1 transcription factor subunit)
- AKT1 (AKT serine/threonine kinase 1)
- PIK3CD (phosphatidylinositol-4,5-bisphosphate 3-kinase catalytic subunit delta)
- SET (SET nuclear proto-oncogene)
- BRAF (B-Raf proto-oncogene, serine/threonine kinase)
- JUN (Jun proto-oncogene, AP-1 transcription factor subunit)
- AKT3 (AKT serine/threonine kinase 3)
- BIRC5 (baculoviral IAP repeat containing 5)
- ARAF (A-Raf proto-oncogene, serine/threonine kinase)
- KRAS (KRas proto-oncogene, GTPase)
- PIK3R1 (phosphoinositide-3-kinase regulatory subunit 1)
- RAC3 (Rac family small GTPase 3)
- CCND1 (cyclin D1)
- RAC1 (Rac family small GTPase 1)
- PIK3CA (phosphatidylinositol-4,5-bisphosphate 3-kinase catalytic subunit alpha)
- PIK3CB (phosphatidylinositol-4,5-bisphosphate 3-kinase catalytic subunit beta)
- RALGDS (ral guanine nucleotide dissociation stimulator)
- PIK3R5 (phosphoinositide-3-kinase regulatory subunit 5)
- MYC (MYC proto-oncogene, bHLH transcription factor)
- BAD (BCL2 associated agonist of cell death)
- MAPK10 (mitogen-activated protein kinase 10)
- AKT2 (AKT serine/threonine kinase 2)
- MAPK8 (mitogen-activated protein kinase 8)
- MAPK3 (mitogen-activated protein kinase 3)
- MAPK9 (mitogen-activated protein kinase 9)
- MAP2K1 (mitogen-activated protein kinase kinase 1)
- MAPK1 (mitogen-activated protein kinase 1)
- LEF1 (lymphoid enhancer binding factor 1)
- APP (amyloid beta precursor protein)
- PIK3CG (phosphatidylinositol-4,5-bisphosphate 3-kinase catalytic subunit gamma)
- RAC2 (Rac family small GTPase 2)
